coronary artery disease
Mus musculus, Rat Genome Database disease ontology annotations

An artery disease that is characterized by plaque building up along the inner walls of the arteries of the heart resulting in a narrowing of the arteries and a reduced blood supply to the cardiac muscles.

Identifier: DOID:3393
Synonyms: coronary arteriosclerosis; Coronary Artery Diseases; CORONARY ARTERY DISORDER; Coronary Atherosclerosis; Ischemic Heart Disease; myocardial ischemia
Parent terms: is a artery disease; is a arteriosclerosis; is a Coronary Disease
Child terms with annotated genes: coronary artery vasospasm (7); coronary thrombosis (3); coronary stenosis (39); myocardial infarction (458); intermediate coronary syndrome (27); Cardiac Allograft Vasculopathy (3); Coronary Artery Disease, Autosomal Dominant 2 (2); Coronary Artery Disease, Autosomal Dominant 1 (1); Medial Coronary Sclerosis of Infancy (1)
Further genes annotated only to more specific terms: 363
Evidence codes: IAGP association of genotype and phenotype; IMP mutant phenotype; ISO sequence orthology

Genes annotated directly (247):
- Abca1: ISO PMID:11086027; ISO from GAD PMID:15118671
- Abcc6: ISO PMID:12176944
- Abcg5: ISO from CTD PMID:11099417
- Abcg8: ISO from CTD PMID:11099417; ISO from ClinVar PMID:25741868
- Abo: ISO from CTD PMID:21378990
- Acat2: susceptibility, ISO PMID:16195894
- Ace: ISO from CTD PMID:14989558; ISO from GAD PMID:15118671 | susceptibility, ISO PMID:12975417
- Acp1: ISO PMID:19246900
- Adamts7: ISO from CTD PMID:21378990
- Adipoq: ISO PMID:17878891 | susceptibility, ISO PMID:27218147
- Adrb3: ISO PMID:9126344
- Adtrp: ISO from CTD PMID:21378986
- Ager: ISO PMID:22337222 | susceptibility, ISO PMID:20668462
- Agt: ISO from GAD PMID:15118671
- Agtr1a: ISO from GAD PMID:15118671 | susceptibility, ISO PMID:12975417
- Agxt2: ISO PMID:30284143
- Ahsg (alpha-2-HS-glycoprotein): ISO PMID:17062776 | susceptibility, ISO PMID:17062776
- Akt1: IMP PMID:18054314
- Alox5ap: ISO PMID:19596330
- Ampd1: susceptibility, ISO PMID:11028479
- Angptl4: ISO from CTD PMID:27135400
- Anks1: ISO from CTD PMID:21378990
- Apcs: ISO from CTD PMID:12714198
- Aph1b: ISO PMID:18987747
- Apoa1: ISO from GAD PMID:15118671; ISO PMID:2128269; ISO from CTD PMID:27135400
- Apoa2: ISO PMID:17923573
- Apoa5: ISO PMID:15177130; ISO from CTD PMID:24097064
- Apob: ISO from GAD PMID:15118671; ISO PMID:28167353; ISO PMID:9585673
- Apoc3: ISO PMID:14709372; ISO PMID:15059615; ISO from GAD PMID:15118671; 1 more
- Apoe: ISO PMID:12860263; ISO PMID:15059615; ISO from GAD PMID:15118671; 1 more | susceptibility, ISO PMID:14563588
- Apom: susceptibility, ISO PMID:17674965
- Ar (androgen receptor): ISO from GAD PMID:15118671
- Arhgap31: susceptibility, ISO PMID:19706030
- Atp2b1: ISO from CTD PMID:22751097
- Bche: susceptibility, ISO PMID:17852836
- Brinp3: ISO PMID:27461004
- Btnl2: susceptibility, ISO PMID:19882345
- Carf: ISO from CTD PMID:34961328
- Cbs: ISO PMID:12855221
- Ccl2: ISO from CTD PMID:11500196; ISO PMID:16297799; ISO PMID:9537339
- Ccl26: susceptibility, ISO PMID:16620281
- Ccr1: ISO PMID:12742282
- Ccr2: ISO PMID:12426226
- Ccr5: ISO PMID:17449418
- Cd36: ISO from ClinVar PMID:25741868
- Cd40lg: ISO from CTD PMID:16368305; ISO PMID:16494885; ISO PMID:17635572; 2 more
- Cdh5: ISO PMID:14695457
- Cdkn2b: ISO from CTD PMID:23104008
- Celsr2: ISO from CTD PMID:34961328
- Chi3l1: ISO PMID:17627189
- Clcn6: susceptibility, ISO PMID:26740945
- Clu: ISO PMID:20711835
- Cpe: severity, ISO PMID:18080843
- Crp: ISO PMID:19615354; ISO from CTD PMID:24868163
- Cst3 (cystatin C): ISO PMID:17983622
- Cubn: susceptibility, ISO PMID:33004870
- Cxcl12: ISO from CTD PMID:21378990
- Cyba: ISO PMID:14709372; ISO from GAD PMID:15118671
- Cyp27a1: ISO from ClinVar PMID:25741868
- Cyp2r1: ISO PMID:25003556
- Dab2ip: onset, ISO PMID:30595311
- Ddah1: ISO PMID:30284143
- Ddah2: ISO from CTD PMID:17267746
- Ece1: ISO PMID:10973835; ISO PMID:8994440
- Edn1: ISO PMID:7968078 | severity, ISO PMID:18923236 | treatment, ISO PMID:11927217
- Eng: severity, ISO PMID:21667051
- Ephx2: ISO PMID:14732757
- Epo: ISO from CTD PMID:25245553
- Ercc2 (excision repair cross-complementing rodent repair deficiency, complementation group 2): susceptibility, ISO PMID:27566080
- Ercc5: ISO PMID:35934844
- Esr1: ISO PMID:16159931; ISO from CTD PMID:20559769
- Esr2: ISO PMID:16099331; ISO from CTD PMID:20559769
- F2 (coagulation factor II): treatment, ISO PMID:14961168
- F7: ISO PMID:10599031; ISO PMID:11334615; ISO PMID:8522401
- Fabp2 (fatty acid binding protein 2, intestinal): ISO PMID:15059615
- Fcgr4: susceptibility, ISO PMID:15910853
- Fes: ISO from CTD PMID:34961328
- Fgb: ISO PMID:8565160
- Fgf2: ISO PMID:14585103
- Fto: ISO PMID:24622111; ISO PMID:28167353
- Furin: ISO from CTD PMID:34961328
- Gck: susceptibility, ISO PMID:15173029
- Gdf15: ISO from CTD PMID:20855664
- Gfod1: ISO from CTD PMID:34961328
- Ggcx: ISO from CTD PMID:34961328
- Gja4 (gap junction protein, alpha 4): ISO PMID:15059615
- Gm13201: ISO PMID:31175347
- Gnb3: ISO from CTD PMID:16141801
- Gp6: treatment, ISO PMID:18585516
- Gpx1: ISO PMID:12655278; ISO PMID:16338763
- Gpx3: ISO PMID:21679057
- Gsr: ISO PMID:16338763
- Gstm1: susceptibility, ISO PMID:16620396; ISO PMID:19102712
- Gstt1: susceptibility, ISO PMID:16620396; ISO PMID:19102712
- Gucy1a1: ISO from CTD PMID:22751097
- Hectd4: ISO from CTD PMID:22751097
- Hes6: ISO PMID:35934844
- Hgf: ISO PMID:11669408
- Hhipl1: ISO from CTD PMID:21378990
- Hmgcr: ISO PMID:12742282
- Hmox1: ISO from CTD PMID:12136229; ISO PMID:12377749 | susceptibility, ISO PMID:12136229
- Hnf1a: susceptibility, ISO PMID:25202455; ISO PMID:28035729; ISO PMID:33004870
- Hp: ISO PMID:884791
- Hsd11b1: sexual dimorphism, ISO PMID:23009206
- Hspd1: severity, ISO PMID:11222468
- Ica1l: ISO from CTD PMID:34961328
- Il10: ISO PMID:16460885 | susceptibility, ISO PMID:29525679
- Il15: ISO PMID:16109314
- Il1b: ISO PMID:22780915
- Il1rl1 (interleukin 1 receptor-like 1): severity, ISO PMID:20602249
- Il6: ISO PMID:19368923
- Irak1: ISO from CTD PMID:20524934
- Irs1: ISO from CTD PMID:10591678; ISO PMID:10591678
- Jcad: ISO from CTD PMID:21378988
- Kalrn (kalirin, RhoGEF kinase): onset, ISO PMID:19706030 | severity, ISO PMID:25316661 | susceptibility, ISO PMID:27218147; ISO PMID:30483314
- Kcne2: ISO from CTD PMID:34961328
- Kcnj8: IAGP from MouseDO
- Kif6: ISO PMID:18222354 | sexual dimorphism, ISO PMID:25629058 | treatment, ISO PMID:26443250
- Kl: ISO from CTD PMID:12669274; ISO PMID:16579981; ISO PMID:16979405
- Ldlr: ISO from CTD PMID:21378990
- Lepr: susceptibility, ISO PMID:27257426
- Lipa: ISO from CTD PMID:21378988
- Lipc: ISO PMID:11916946; ISO PMID:15099346; ISO from GAD PMID:15118671 | susceptibility, ISO PMID:33004870
- Lipg: ISO PMID:16354105
- Lmod1: ISO from CTD PMID:28530674
- Lox (lysyl oxidase): ISO PMID:12393934
- Lpl: ISO PMID:8641022
- Lrp8: onset, ISO PMID:17847002
- Lta: ISO from CTD PMID:15266304; ISO PMID:15973460
- Lum (lumican): ISO PMID:11890723
- Map3k7: ISO PMID:32495070
- Mat2a (methionine adenosyltransferase 2A): ISO from CTD PMID:34961328
- Mia3: ISO from CTD PMID:21378990
- Mir126a: disease progression, ISO PMID:25728840 | severity, ISO PMID:27497911
- Mir133a-1: ISO PMID:25728840
- Mir145a (microRNA 145a): disease progression, ISO PMID:25938589
- Mir146: ISO from CTD PMID:20524934; ISO PMID:31866771 | susceptibility, ISO PMID:26909569
- Mir146b: ISO from CTD PMID:20524934
- Mir155: ISO PMID:31866771
- Mir195a: ISO PMID:25728840
- Mir196a-2: ISO PMID:32092393
- Mir1a-2: disease progression, ISO PMID:25728840
- Mir208a: ISO PMID:25728840
- Mir214: ISO PMID:25728840
- Mir21a: ISO PMID:25728840; ISO PMID:31866771
- Mir223: treatment, ISO PMID:25350775
- Mir30a: disease progression, ISO PMID:25728840
- Mir30e: ISO PMID:30816508
- Mir320: disease progression, ISO PMID:25728840
- Mir423: ISO PMID:30289085 | disease progression, ISO PMID:32404537
- Mir499: ISO PMID:32092393
- Mlxipl: susceptibility, ISO PMID:19571538; ISO PMID:21726544; ISO PMID:25179879
- Mmp12: susceptibility, ISO PMID:10807873
- Mmp1a: ISO PMID:17893005 | severity, ISO PMID:15619398
- Mmp1b: ISO PMID:17893005 | severity, ISO PMID:15619398
- Mmp3: ISO PMID:16100452; ISO PMID:17893005; ISO from CTD PMID:8662692
- Mmp9: susceptibility, ISO PMID:15191941 | treatment, ISO PMID:26261622
- Mras: ISO from CTD PMID:21378990
- Mrps6: ISO from CTD PMID:21378990
- Mthfr: susceptibility, ISO PMID:12387655; ISO PMID:24315498
- Mylk: susceptibility, ISO PMID:19706030
- Nampt: ISO PMID:17283255
- Nat2: ISO from CTD PMID:21572414
- Nbeal1: ISO from CTD PMID:34961328
- Ngf: ISO PMID:11935372
- Ngfr: ISO PMID:11935372
- Nnmt: severity, ISO PMID:28174167
- Nod2 (nucleotide-binding oligomerization domain containing 2): ISO PMID:21565239
- Nos2: ISO PMID:14764920 | severity, ISO PMID:14636285
- Nos3: ISO from CTD PMID:10510054; ISO PMID:8564837 | susceptibility, ISO PMID:16284093; ISO PMID:19761682
- Nppa: ISO PMID:12514664; ISO PMID:22170009
- Nppb: ISO from CTD PMID:18022110
- Nr1h3: ISO PMID:28871240
- Nr3c1: ISO PMID:12623935
- Ogg1: susceptibility, ISO PMID:23368530
- Olr1: severity, ISO PMID:12810610; ISO PMID:15562935
- Pappa: ISO from CTD PMID:11586954 | severity, ISO PMID:16055491
- Parl: susceptibility, ISO PMID:18758826
- Pcsk9: ISO from CTD PMID:21378990
- Pdgfd: ISO from CTD PMID:21378988
- Pecam1: ISO PMID:11795274; ISO PMID:12732396; ISO from CTD PMID:28530674
- Phactr1: ISO from CTD PMID:21378990; ISO PMID:31499127 | sexual dimorphism, ISO PMID:30777881 | susceptibility, ISO PMID:27066539; ISO PMID:27517945; ISO PMID:27893421; 1 more
- Pik3c2g: ISO from ClinVar PMID:25741868
- Pla2g7: disease progression, ISO PMID:17070179 | susceptibility, ISO PMID:15115767
- Plpp3: ISO from CTD PMID:21378990
- Pnpla3: ISO PMID:31377187
- Pon1: ISO PMID:11917194; ISO PMID:15785307; ISO from CTD PMID:21629682 | susceptibility, ISO PMID:10729395
- Pon2: severity, ISO PMID:12454802
- Ppara: susceptibility, ISO PMID:16043164
- Pparg: ISO PMID:21709632
- Ppp4c: ISO PMID:30015926
- Prdm16: ISO from CTD PMID:35590109
- Procr: ISO from CTD PMID:28530674
- Psrc1: ISO from CTD PMID:34961328
- Ptgs2: ISO from CTD PMID:14642682
- Pth: ISO PMID:23460043
- Ptpn1: ISO PMID:21676396
- Ptpn22: ISO PMID:21846984
- Ptprd: ISO PMID:22216278
- Rbp4: ISO PMID:21645024 | disease progression, ISO PMID:18854400 | severity, ISO PMID:31278889 | sexual dimorphism, ISO PMID:25437889 | susceptibility, ISO PMID:25479076
- Rora: ISO PMID:35934844
- Sars1: ISO from CTD PMID:34961328
- Sele: susceptibility, ISO PMID:17578587
- Selp: ISO from ClinVar
- Serpine1: susceptibility, ISO PMID:9484978
- Serpinf2: ISO PMID:9184412
- Sh2b3: ISO from CTD PMID:21378990
- Slc2a4: ISO PMID:21645024
- Slc5a3: ISO from CTD PMID:34961328
- Smad3: ISO from ClinVar PMID:25741868
- Soat2: susceptibility, ISO PMID:16195894
- Sod1: ISO PMID:16338763
- Sod3: ISO PMID:10811593
- Sort1: ISO from CTD PMID:21378990
- Spp1 (secreted phosphoprotein 1): ISO PMID:21034455
- Srebf1: disease progression, ISO PMID:28367087 | severity, ISO PMID:31610782 | susceptibility, ISO PMID:12752570
- Srebf2: disease progression, ISO PMID:28367087
- Tap1: ISO from GAD PMID:15118671
- Tbx2: ISO from CTD PMID:35590109
- Tcf21: ISO from CTD PMID:21378990 | susceptibility, ISO PMID:26909569
- Tek: ISO PMID:12814387
- Tert (telomerase reverse transcriptase): ISO from CTD PMID:16890917
- Tgfb1: ISO from GAD PMID:15118671
- Thbd: severity, ISO PMID:17012137
- Tll1: severity, ISO PMID:21911782
- Tlr4: ISO PMID:15632890; ISO from CTD PMID:20524934
- Tnf: ISO PMID:15059615
- Tnfrsf11b: ISO PMID:15926884
- Tnfrsf1a: severity, ISO PMID:19845893
- Tnni3 (troponin I, cardiac 3): ISO PMID:12221049
- Traf6: ISO from CTD PMID:20524934
- Trib1: ISO from CTD PMID:24097064
- Trp53: ISO PMID:29482350
- Ttn: ISO PMID:12221049
- Twist1: ISO from CTD PMID:34961328
- Vamp5: ISO from CTD PMID:34961328
- Vamp8: ISO from CTD PMID:34961328
- Vdr: severity, ISO PMID:9761785
- Vegfa (vascular endothelial growth factor A): ISO from CTD PMID:14668888; ISO PMID:15754021
- Vim: ISO PMID:21938407
- Vtn (vitronectin): ISO PMID:15678274
- Wdr12: ISO from CTD PMID:21378990
- Wrn: ISO PMID:11186893
- Xrcc1: onset, ISO PMID:24315498
- Xrcc3 (X-ray repair complementing 3): susceptibility, ISO PMID:23368530
- Zc3hc1 (zinc finger, C3HC type 1): ISO from CTD PMID:21378990
- Zfyve21: ISO from ClinVar PMID:25741868

Shown not to apply (15):
- Kif6 : no association, ISO PMID:19371834; ISO PMID:21458191; ISO PMID:26997531
- Itga2 (integrin alpha 2)
- Pecam1 : no association, ISO PMID:10780329
- Cd14 (CD14 antigen)
- Hfe (homeostatic iron regulator)
- Apoa5 : no association, ISO PMID:15306190
- Adrb3 : no association, ISO PMID:11229427
- Mthfr : no association, ISO PMID:15648053
- Apob : no association, ISO PMID:1732399
- Hmox1 : no association, ISO PMID:14691581
- Lrp8 : no association, ISO PMID:18592168
- Il10 : no association, ISO PMID:29525679
- Lipc : no association, ISO PMID:12689525
- Ldlr : no association, ISO PMID:16459141
- Nos2 : no association, ISO PMID:15843225
